pontocerebellar hypoplasia type 12
Homo sapiens, Rat Genome Database disease ontology annotations

A pontocerebellar hypoplasia that has material basis in homozygous or compound heterozygous mutation in the COASY gene on chromosome 17q21.2.

Identifier: DOID:0112327
Synonyms: COASY-related pontocerebellar hypoplasia; PCH12
Parent terms: is a autosomal recessive disease; is a pontocerebellar hypoplasia
Evidence codes: IAGP association of genotype and phenotype

Genes annotated directly (1):
- COASY (Coenzyme A synthase): IAGP from OMIM; IAGP from ClinVar PMID:17576681; IAGP from ClinVar PMID:24360804; 2 more
